Organism: Homo sapiens
Source: Rat Genome Database disease ontology annotations
Evidence codes: EXP inferred from experiment; IAGP association of genotype and phenotype; IDA direct assay; IEP expression pattern

Genes annotated directly (7):
- GPX3 (glutathione peroxidase 3): IEP PMID:32763516
- MYD88 (MYD88 innate immune signal transduction adaptor): EXP from CTD PMID:30126942; IAGP from OMIM; IAGP from ClinVar PMID:18669862; 3 more
- IL6 (interleukin 6): IAGP PMID:19573080
- IRF4 (interferon regulatory factor 4): IEP PMID:23355206
- FCGR3A (Fc gamma receptor IIIa): disease progression, IAGP PMID:21564078 | treatment, IAGP PMID:15659493
- IL10 (interleukin 10): IAGP PMID:19573080
- CXCR4 (C-X-C motif chemokine receptor 4): disease progression, IDA PMID:24711662

Shown not to apply (1):
- IL6 : no association, IAGP PMID:19573080

Disease: lymphoplasmacytic lymphoma
A B-cell lymphoma characterized by the accumulation of monoclonal cells in the bone marrow and peripheral lymphoid tissues, and associated with the production of serum immunoglobulin M (IgM) monoclonal protein.
Identifier: DOID:0060901
Synonyms: familial Waldenstrom's macroglobulinaemia; familial Waldenstrom macroglobulinaemia; familial Waldenstrom macroglobulinemia; familial Waldenstroms macroglobulinaemia; immunocytoma; lymphoplasmacytic lymphoma with IgM gammopathy
Parent terms: is a lymphoproliferative syndrome; is a vascular hemostatic disease; is a plasma cell neoplasm; is a B-cell lymphoma; is a Paraproteinemias; is a macroglobulinemia
